NR2F2 (nuclear receptor subfamily 2 group F member 2)
Homo sapiens, ChEA3 tissue library, skin

Content: genes co-expressed with the factor in samples of this tissue

Co-expressed genes (300):
WNK4 RP3-481F12.1 RP11-587P21.1 CASP9 RP11-221H10.1 RP11-686D22.7 RP11-384B12.2 RP11-526K21.2 KCNJ14 CTD-2033A16.2 POMGNT2 RP13-685P2.8 HMGN2P34 RP11-123K3.4 AC007040.11 CCDC200 TMCO4 TMEM214 C1QTNF2 NEXN GATA2 CPT1C NDUFB4P1 CSTF1 VEGFC
FOXF1 TRIM32 RP11-74D7.1 HOXA11 PELO MPHOSPH10 ZNF7 CYB5R5 TXNP6 CDC42EP3 MYLK SLC35B1 TBX3 HMGB1P3 RP11-395L14.17 TSPAN5 FMN2 NANP ZNF433 UACA XRRA1 CCN1 C17orf107 SMIM10L1 OXTR
DSTNP2 RPL39P40 IL10 AL049794.1 C18orf54 FYTTD1 PIGC LRTOMT ADH5P3 SPOCD1 MAGED1 MAP6D1 GTF2IP11 SLIT2 CTD-2583A14.11 TBX5 POLE3 MT-ATP6 LRP5L DPH1 CNN3P1 SIM1 PRR16 PAPSS2 CRIM1
PRKCA BDNF KIRREL3 CYB5AP4 IGHVII-30-43 WI2-89927D4.1 ID3 TSC22D2 SEPTIN11 MTATP6P1 COX11P1 RP11-58A11.2 RP11-644F5.10 PNRC2P1 TWIST1 TPM2 ADAMTS1 DCBLD1 RASL10B LINC03042 RUSC2 AL353898.1 TBXA2R ARGFXP2 CTB-159G17.3
MDS2 ZNF211 AC009967.3 SULT2A1 NMT2 MTCO1P25 AC069542.1 AGMAT DRAM1 CITED2 PKD2 HAMP FZD2 RP11-347C12.3 MYPN ELOCP33 GALNS HOXA10 RP11-291O7.1 CCDC71L SRIP2 FLT3LG MSRB3 CDH18 MAP1A
HMGB1P39 AL645728.1 LMO7 CEACAM22P HIC1 RAI14 LARP4B BNIP3P28 SPACA6 AC110926.4 IGHVII-20-3 CNPY4 CALD1 RP11-346I3.2 ARHGAP42P5 RP11-58E21.1 CTD-2521M24.4 AL691477.1 AC005086.2 MKX GPR4 AP003068.18 AL354828.2 DMWD C12orf75
RINT1 HERC4 NKX6-2 RPS20P22 SWSAP1 PRSS12 RP11-229P13.2 SYNJ2 SCIMP SPIRE2 HSPB9 TGFB1I1 WNT5A TMEM145 TTK FBXL12 INGX PXDN GTPBP4 RTL8C FOXF2 TERB1 CATIP ASAP1 CASP16P
CTC-539A10.7 TMEM105 CKAP4 NUMBL RP11-365F18.3 ADGRD2 AC090154.1 MBOAT7 RP11-270M14.1 FTLP6 PSPN LRRC34 ZIM3 MEIS2 MGLL NID2 FRRS1L SDHAP1 HYPK RHBG AC004953.1 ZNHIT6 RBM22P2 CERCAM P3H4
ALDH3B1 AC074019.2 TMEM266 AC093826.1 ZNF843 CNTNAP1 AC016712.1 YWHAQP5 AC131263.1 WDR62 AC240274.1 DYDC1 CAVIN1 RP11-956A19.1 PNLIPP1 FRMPD3 KCNK3 RP13-198D9.4 SLC26A8 SH2B3 AAMDC CABP4 RP11-44D5.1 FBXL18 TCEAL3
RP4-756H11.5 ZNF567 NAP1L6P HECW1 FAM76A MAP2K3 DIRAS2 HMGB1P8 NDUFS3 NR2F1 CACNB3 STK3 LAYN CYP1A2 ORAI2 FAAP20 HSCB STMND1 SMARCAL1 YY2 WFDC8 NRSN2 HFE DENND2A CCDC142
LOXL2 SPEG FCRL2 MRPS17P1 CCDC77 RPS6P20 DAND5 ACTG1P9 SSTR1 CXorf38 TXNRD2 IRAG1 MINAR2 ARHGAP17 SYNPO2L MAB21L1 PCDHGA1 FBXO43 WDR97 CLEC3A ZNF559-ZNF177 RP11-624J6.2 IFT20 WNT5B ZNF396
PLA2G2C TTC16 MT-CYB GP2 CTD-2568A17.1 FEZ2 CAV1 VMAC RP11-124D2.7 EHD2 NECTIN4-AS1 ZNF835 AHI1 MT-ND4 S1PR3 DSEL DMBX1 ASB18 SLC12A3 NIM1K POFUT4 TOX2 DAP CREB3L1 CD248
